Organism: Homo sapiens
Source: Enrichr library Rummagene signatures
Set type: gene sets mined from supplementary tables of open-access papers
Resource: https://rummagene.com/

Labelled up (154):
ABCC3, ADAM12, ADAMTS12, ADAMTS2, AEBP1, ALKBH4, ARF5, ARFRP1, ARMC7, ARMCX5-GPRASP2, ASPSCR1, ATF4, BAK1, BCL7A, BDKRB2, BLMH, BMF, BRD4, C1QTNF6, CABLES1, CALB2, CASP7, CASTOR1, CCDC28B, CD276,
CDC25B, CEMIP, CHAC1, CHMP6, CLDN1, COL1A1, COL4A1, COL4A5, COL5A1, COL5A2, COL5A3, CPNE2, CTC1, DDIT4, DENND2A, DENND3, DMKN, DNAL4, DNMT3B, DTX4, EIF4E2, ELN, EPHB2, ETV4, EVL,
FAM167A, FRAT2, FSTL1, GPR37, GPR39, GPRASP2, GRK6, GTPBP6, H2BC11, HOMER2, JDP2, KIF26B, KLHDC3, KRT80, LAMC1, MACROH2A2, MAD2L2, MAML3, MAZ, MDP1, MEST, MFAP2, MICALL1, MNMIP1, MPST,
MYBL2, NATD1, NCKAP5, NDUFS7, NID1, NKIRAS2, NMB, NOC4L, NPTX1, NRBP1, NSMF, NTSR1, PCBP3, PDGFRB, PEDS1, PEDS1-UBE2V1, PIAS4, PIGQ, PIK3CD, PLAU, POGLUT2, PPIC, PRB1, PRB2, PRB3,
PRB4, PRH1, PRH2, PRPF40B, PTMS, RAB15, RAET1E, RAET1G, RAET1L, RCC2, RELB, RTL3, S100A16, SAMD1, SBSN, SCML2, SF3A2, SH3GL1, SLC25A13, SLC2A14, SLC2A3, SLC36A1, SLC6A9, SLC7A5, SNURF,
SPARC, SPSB1, STARD9, STK32B, SURF2, SYNE3, TEAD4, TET3, TEX29, TFAP2C, TMEM132D, TRIB3, TRIM16, TRIM16L, TRIM34, ULBP1, ULBP2, ULBP3, VASH1, WWOX, XXYLT1, ZNF324, ZNF324B, ZNF703, ZNG1A,
ZNG1B, ZNG1C, ZNG1E, ZNG1F

Gene list: PMC4945581-mmc3.xlsx-up-GENENAME
Study: PMC4945581
